Gene set: HEC50B ENDOMETRIUM
Species: Homo sapiens
Database: Enrichr library Cancer Cell Line Encyclopedia
Set type: genes highly expressed in a cancer cell line relative to other lines
Resource: https://portals.broadinstitute.org/ccle/home

Genes (57):
CATSPERZ AXIN1 LOC100505562 HSPB2 DNAJC24 LAMC3 SPX MPP4 TCF24 LRRN4 MRPL28 CFLAR-AS1 LOC100272228 SPACA7 DMC1 PRKCE LOC284080 SULT1C4 CASC16 FLJ45513 LOC284751 MCMDC2 NLRP1 ESAM SLC2A2
LOC100506498 LOC100507288 SLC17A3 KCNJ16 ULBP1 LOC100507540 METTL22 TKTL1 NOSTRIN SCARF1 MIR503HG LOC100506860 SHISA3 FBXL16 LOC285084 SYCP2 TEX14 KLHL35 LINC00472 GPR22 DEPDC4 PKD2L2 GAL3ST1 IL11 PROC
RAD21L1 LOC338739 CCDC198 INSC ACMSD TM4SF18 TRIM55
